GO term: negative regulation of DNA endoreduplication
Species: Rattus norvegicus
Database: Gene Ontology annotations
Description: Any process that stops, prevents, or reduces the frequency, rate or extent of DNA endoreduplication.
Identifier: GO:0032876
Synonyms: down regulation of DNA endoreduplication; down-regulation of DNA endoreduplication; downregulation of DNA endoreduplication; negative regulation of DNA endoreplication; negative regulation of DNA re-duplication
Parent terms: is a negative regulation of cell cycle process; is a regulation of DNA endoreduplication; is a negative regulation of DNA-templated DNA replication
Regulates: negatively regulates DNA endoreduplication
Aspect: biological process
Evidence codes: ISO sequence orthology

Genes annotated directly (1):
- Fbxo5 (F-box protein 5): involved in, ISO
